Organism: Macaca mulatta
Source: Gene Ontology annotations
Aspect: cellular component
Evidence codes: IEA electronic annotation

Genes annotated directly (3):
- LRP5 (LDL receptor related protein 5): part of, IEA
- LRP6 (LDL receptor related protein 6): part of, IEA
- WNT3A (Wnt family member 3A): part of, IEA

GO term: Wnt-Frizzled-LRP5/6 complex
A protein complex containing a secreted Wnt protein associated with its receptor, Frizzled (Fz), and co-receptor low density lipoprotein receptor-related protein 5 (LRP5) or LRP6.
Identifier: GO:1990851
Synonyms: Wnt-FZD-LRP5/6 trimeric complex; Wnt.Fz.LRP ternary complex
Parent terms: is a plasma membrane protein complex
